Transcription factor: IKZF5 (IKAROS family zinc finger 5)
Organism: Homo sapiens
Source: TFLink, small- and large-scale evidence (part 1 of 3)

Targets (7462):
PSMA6, MRPS14, HEXIM2, PRKCE, POLR3B, SLC26A11, METTL18, SAXO1, YIPF2, METTL25, PROC, ZNF766, ZBTB10, RHBDF1, ESD, MYOM3, GMEB2, UBE2E3, RPS10-NUDT3, PLCB4, CD164, MBD6, CSTF2, TSEN54, MED31,
ATF3, RARRES2, PTPN12, ZNF45, PURB, SYT11, NIPSNAP2, KRT8, SMG5, VWA5A, DOLK, JRKL, RDH14, GOT2, VKORC1, WWC2, C1D, ZNHIT3, VPS4A, LRAT, RNF19A, YWHAE, PHAF1, MCM8, MTSS1,
NKPD1, PLIN2, RPS7, ACSM2B, P2RX6, ARL5B, FIBP, FAM184A, ZNF84, TBC1D2B, COX19, FIRRM, HK2, EIF2B5, CUL1, FANCL, ESR2, ELOB, GRIFIN, CHD9, PTPN11, TANK, RIOK3, SEH1L, C19orf44,
MTA2, GPR158, LRRC46, PIGX, ECD, C3orf52, EMG1, ZBTB14, C3, PGBD1, VPS52, APOBEC3F, PARS2, TSR1, SELENOF, MAPDA, DYRK1A, RNF7, SUGP1, PIMREG, VPS39, SPTLC1, TOB1, MIER3, THAP5,
GNPDA1, OGDHL, ZMYM4, MED1, GLRX, NAB2, TNS1, PHLPP2, SPATA17, E2F1, STX16, NUDC, DRG2, CHIC2, ERP29, PSMA4, SRRM5, PTPRH, CTH, USP31, PLA2G4D, RING1, LONRF3, TMEM255A, COG5,
ARRDC3, STMN3, ASB6, KLHDC8B, GINS3, TAF6L, RASGRF2, CBFA2T2, ADAM10, BBC3, TRIM26, FCGRT, PEX5, AHCYL1, FNDC3B, TCEA2, SNX4, DPY19L3, PTPN2, FAAP20, TEAD4, GRHPR, NIBAN2, SMIM5, ARL13B,
SRSF2, CFAP57, PLPP5, SDE2, NOP10, SLC38A2, CIB2, USP24, SUMO2, HNRNPL, AZI2, EPS8L1, DNAJB12, LNPEP, GIPR, SOD2, NANP, ANKRD49, TIGAR, TNS3, PABIR1, CCDC142, C6orf62, DNAJB11, BTBD19,
LRPPRC, SACM1L, MAPK8IP3, TKFC, ZNF396, PEG3, DOCK4, HS3ST5, CCL20, RNF220, C1GALT1C1, CFAP206, IL6R, KLF6, ITLN2, INPPL1, FAM3C, MRPS17, MDH1B, ANKRD10, CCDC24, PTPRN, ZUP1, FOSL2, INSIG2,
SENP3, TMEM126B, CXXC5, SEPTIN1, ABCB9, PAK4, MND1, ZCCHC9, DPF1, DENR, ANKRD6, CREBBP, SPIN3, MFN1, CDK12, HIVEP1, OSCP1, C1orf52, EEF2KMT, ZNF846, MGAT4B, TNPO3, POP5, RPL36A, TRIM50,
SAMD4B, FMNL2, CCSAP, RBM15B, KBTBD6, KCTD16, GRIA2, WDR31, MYL6B, CASP9, HDDC3, RPS25, SLC33A2, ERH, EXTL3, CORO1B, SPRYD4, YPEL3, LACC1, CTDSP1, ACAT2, CCDC112, ZNF83, SPIN1, TTC12,
RAB11FIP4, RNF19B, EAPP, MIEF1, MARCHF5, ZC3H7A, RFC1, SCGN, ZNF490, SNTA1, SLU7, GLRA1, VAC14, SOD1, ATP6V1B2, TTC23L, GPSM3, TMC6, RPRD1B, TRAPPC4, RMDN2, ZNF296, ZNRF1, BACH1, DENND2B,
TMEM50A, ABTB1, NFE2L2, CORO1C, PRC1, GPR39, RHOC, B9D1, HSPA6, C6orf47, ANP32A, SERPINH1, PPARD, LPCAT4, P3H2, CHMP4B, ZNF221, PTPN23, SPTB, DMAC2L, CDC42SE1, RSBN1, FEM1B, DCAF5, TMEM134,
DCP2, PGM2, CFAP36, EIF1AX, SLC25A51, ELOVL2, MORC3, ANPEP, ZZZ3, UCKL1, ZNF576, ZNF781, ZMIZ2, GDI2, FTCDNL1, CHCHD3, TOMM20, TRIM28, SVIP, CIT, MAK, TSPAN10, ZBTB40, RGS5, CYP2E1,
NELFB, ARHGEF37, GRAMD4, PCMTD2, ETFDH, ABRAXAS2, ASPM, PLEKHM3, PDAP1, SRSF10, SERINC4, AGBL3, MRPL16, RORA, EXD3, ATIC, DPYD, NDUFA5, SKIL, RPL15, ATP5MJ, RAB35, PCYT1A, TMEM177, FAM91A1,
YWHAG, NET1, SRSF6, RAPGEF3, SAMTOR, KLF16, KIF16B, TFAP4, EIF5A2, DNAJA3, UAP1, OSMR, ZNF572, PDHA1, TMCC2, SPOCD1, HM13, DGUOK, E2F2, HHATL, EPS8, ATG9A, MIA3, ZNF853, ACTR8,
AXIN1, DHX15, TOB2, ADH5, CAPZA2, TJP2, DCAF13, BIRC2, FBXO46, SLC25A25, VWA7, TARDBP, ZNF582, ALDH7A1, ABTB3, PRIMPOL, CFAP97, SEC16A, TSFM, VPS13D, CYB5R4, HERPUD2, H1-5, CA8, GPER1,
MFF, S100A2, ABCC2, ITGB5, IAH1, UNC80, DICER1, VPS8, SLX9, CFAP65, ZSWIM3, PRPF19, RBM45, GTF3A, MPG, C4orf36, RAB11A, ABHD3, KCNB1, ING5, GNA13, XPNPEP3, MNT, CYTH1, PDCD6IP,
MPZL3, KBTBD7, APP, ZNF318, DIABLO, ITGA2, ZFAND2B, FNIP2, POLR2L, RRAGC, CXADR, POLR3E, PIGV, KAZALD1, PAXBP1, GOSR1, SCAMP5, CCDC122, PCDH9, MED7, SNX14, IPO11, PFKFB4, DFFA, UBE2G1,
GAB2, TFF1, HTD2, CD247, CCP110, EVI5L, ARFGEF1, APOC3, UBA1, LRRIQ3, PKNOX2, HSF2, RAMP1, B4GALNT1, TRIB2, SLC12A2, MFAP3, CAAP1, KCNJ10, TAB2, ZNF605, ZFP1, SCAF8, KCTD5, TGIF2,
EDEM2, UBR1, MBOAT7, APEX1, RPS3A, IRAK2, SYT17, AQP10, MLH1, VNN3P, KIAA0232, TET3, UBE3D, METTL1, NUCKS1, FOXO3, ADIPOR2, NDUFS5, NOXA1, HNRNPA0, CEP57, RPS27A, CDCA5, AP5Z1, TNK2,
SPPL2B, CEP57L1, FDXR, SLC38A10, PROCA1, FGL1, TRIM39, BBS1, CPOX, SLC39A4, RAP1GDS1, TOR1A, EBAG9, RHOF, PRKCZ, GATM, MPIG6B, CLCN5, PRKD3, C19orf53, TARS3, LMO4, PAK2, TOMM22, FCHO2,
TUBG1, GPC6, PUS1, DSN1, CUL9, SRPK1, CLTB, STARD10, SUGCT, NR3C1, OAF, IGF2R, WDR75, NUP62, ZSCAN16, CCDC86, ATN1, LACTB2, SP110, DOP1A, LRP12, PAFAH2, COMMD1, NAGK, CHCT1,
GIN1, DTYMK, RPF2, IGSF23, ZDHHC6, NCEH1, ICAM1, RNF38, EXOSC3, ZNF319, DNAJC21, TNNT2, TMEM214, RESF1, TTC23, AIFM2, KIF18B, MRPL4, AKAP17A, BBLN, LTBP1, PARN, BMP4, PHIP, RNF115,
ZNF335, SEPTIN10, KRIT1, ARL2BP, SNX22, ARF4, ORC6, TMEM106A, ZFP30, HSD17B11, DUSP12, YPEL2, GPR6, SLC16A13, SDCBP, PHB2, NF1, BTAF1, C12orf57, RAD51B, F2, NFIC, ERBB3, TAS1R1, MEIS2,
BRMS1, LAP3, RPL9, NUDT16, DDX41, BRD10, TP53BP1, PSAT1, STEAP1B, RPH3AL, EXT2, HMGA1, GARRE1, HTT, PACC1, INKA1, CTTN, IL1R1, SNAPIN, STXBP6, WWP2, GEMIN8, SMLR1, MTRF1, TTC8,
SHLD2, SCAP, CALR3, PACRG, MAPK14, APLF, ASTN2, ORC5, SLC35B2, BPTF, SLC7A6, ELAC1, PCID2, PREX1, KIF11, FBXL9P, USP4, MCAM, MAD2L1BP, MCM10, NXPH1, TRIM41, PDIK1L, RABL2B, ATF6,
SH2D6, ATOH8, RGS6, EFTUD2, BLTP2, EIF6, ARFIP2, PDCD10, KLHL18, LTB4R2, AAAS, INTS1, SYT4, MRPL28, ANO10, ZNF300, CHTOP, ACTMAP, HIF1AN, NR2C1, PLIN3, IFRD1, GTF2H3, RPS29, ALAD,
PPP1R9B, PACRGL, C9orf43, DNER, PTPRM, CARNMT1, RHOD, KLC1, RANBP1, NBPF9, AP1B1, TMEM169, MTERF1, SLC17A9, TIPIN, BUD31, ELF2, CRLS1, ABT1, ZBTB25, NDUFA7, RMND1, GGCX, ATXN10, STAG1,
NEK6, FBXO6, TELO2, FBXW9, NUDCD3, UNC13D, CAT, OXSM, COPS7A, ATXN7, PRKACA, TMEM123, NOL7, MRPL13, ZBTB1, GTF2H2C, NLRC4, NPM1, CES1, IVD, HMGN3, RBM19, FBXO34, JKAMP, AQR,
CHP1, ACTA2, TTI1, BAP1, QRSL1, CRK, TPH2, ZMPSTE24, PFN1, RNF43, SPATA13, KIAA0930, SRRT, SIRAL2, TAF4, RSPRY1, WDR89, ZNF646, SEC61A1, EAF2, IFT172, TTC14, SMG1, UTP18, IKZF4,
COX7C, ANKFY1, C7orf25, PSMG3, PRICKLE1, ANXA9, WDR55, RPL3, SNAPC3, IER5, SGSM3, ZMYM6, SLC44A1, DDX27, CDK5RAP2, PPL, ZNF134, RBM12B, PTP4A1, RNF185, ALG14, MACROD1, FBXO45, MYO1C, OSTF1,
FAM177A1, LGALS8, FGFR2, KLHDC2, LTBP3, PDCL3, SRP19, SLC30A4, BMP6, TONSL, ATAD3A, POC5, MOB4, CDC7, ATP6V1E1, PIAS3, TRMT61A, POT1, H2AC21, RPS2, APOL1, RPP14, F5, TASOR2, SLC14A2,
SLC2A4, ZFR, EMC9, NSUN6, SDHB, POLDIP3, MDK, KPNB1, BCL6B, LGR5, TEDC1, SYNJ2BP, ZNF629, ZNF775, CBX3, CCT4, ARFGAP3, CNBD2, VAPA, ILRUN, MYSM1, APOBEC3B, PFKFB2, TJAP1, NUDT8,
NRDE2, EFNA4, AS3MT, KIAA1958, BMAL1, SLC30A10, ARHGAP18, DCP1A, RPL41, ZSCAN12, CLOCK, ZNHIT6, ALG1, TSR3, SMDT1, FBXL14, DTD2, ATP5MF-PTCD1, PFKFB3, COL2A1, CFAP43, RAD9A, SAXO2, HPX, MTX2,
GIPC2, TIMM10, BCL2, DEDD2, ELP5, CDKL1, VSIR, TMCC1, ASNSD1, MYBPC2, CDC37L1, MAP2K3, CYP8B1, NAAA, NR1H2, CBY1, ANTXR2, NOC4L, GCNT2, MRPS24, MACF1, HSPA8, ZBED6, BUB1, PLCB3,
BRIX1, MPI, SFT2D3, NAIF1, ZNF185, DHX37, PLPP3, FARSA, SLC35F6, SACK1H, MICU1, RWDD2B, SRPRA, SPPL2A, WRNIP1, MSL2, SF3B2, SSH2, KIF15, POGLUT1, NFKB2, PLEKHH1, FOXM1, MT1E, GH1,
VPS18, ZNF843, ZNF280D, POLD1, TBCCD1, GGPS1, LLGL2, NBL1, ALDH16A1, EIF2B1, USP7, LMTK2, PSIP1, ZNF570, DHX16, SLC67A2, PNPLA6, BCL2L13, ZNF250, DDX47, SH3GL1, SULT6B1, DROSHA, CERS2, ERAL1,
WNT2B, MGST1, CALU, INTU, THAP9, RPS3, SMIM20, EGR3, NOL12, PRKCA, TARS1, SMIM30, PELI3, WHAMM, CKLF, FAM86B1, UXS1, ZNF180, THUMPD2, CFDP1, RAB7A, PPP4R3B, ENPP7, ENPP3, EIF2B2,
PHKA2, METTL4, PRPF40B, INO80C, TMEM60, FBXO30, TUBB4B, HELZ, PIGK, UBXN2B, FBXL4, YBX1, URI1, DHX36, GABPB1, SLC27A1, TUBB2A, ECI1, KIAA1586, SSBP3, CAMKMT, ZNF528, BCDIN3D, TTC13, TRIM15,
PRKCI, SNX29, UBE3C, NEK2, ENTREP3, SRP54, THOC7, NDUFB5, NCR3LG1, GLCE, DBF4B, IGKV6D-41, SCG2, MMP15, TRAPPC13, ANAPC10, SRSF3, TXNDC15, ZNF628, RNF144B, ANGPTL2, SLC34A1, RFNG, CIC, ANKEF1,
CA5A, ZNF106, BPGM, ADGRB3, HTR5A, ZNF615, PSEN1, RETREG2, PCGF5, SAXO6, SNX17, RNF121, AGPAT3, EXOSC9, PCNX4, CBX8, FAM186A, SOCS3, SLC39A3, NUP210, PIP4P2, PPP1R42, TNFAIP2, ARPC4-TTLL3, B2M,
SLCO2B1, XPR1, RPL27A, S100A10, ST7L, RABL3, MRM3, APOC2, NCOA5, IRF2BP2, PHLDB1, MCM2, EMC4, PLCXD2, PRR5, SLC41A2, ZBTB4, ZNF226, VMP1, TEX264, NEMP1, RIF1, MKRN1, FUT5, C12orf43,
TBC1D8, NABP2, PHKB, KLHL42, SLC45A4, EPB41, RIOK1, UBAP2, CBLC, ZNF408, GPN2, CACNG2, MPST, AQP6, COMMD8, NDUFA13, NQO2, JADE1, RWDD3, STYXL1, SLC38A7, CELF5, AJAP1, SLC35E2A, REXO5,
HEG1, ACE2, SMIM8, DDAH2, MAPKBP1, TMCO1, AARS2, RNF4, ZNF426, FAM81A, CCDC77, MAP2K7, HDDC2, LUC7L3, YJU2B, MAP1A, ZNF821, RNF166, SPC25, PITPNM1, LDHA, CCDC83, ADAM11, FDPS, TRIM33,
SAFB2, MTAP, DNAJC11, SH3BP1, ZNF644, GLI1, PPP5C, PPP1R12A, RFLNA, RAB17, MPC2, CIMIP6, MALSU1, SESTD1, PAQR9, CIDEC, DPH1, PTMS, MRM2, SF3B6, INTS14, BICRA, ASAH1, NAGLU, RAB5C,
AKAP8, ABCA3, TSPAN4, GPR146, TRADD, AJM1, ARFIP1, GXYLT1, PRPSAP1, PHYH, OSGIN2, PAK5, FBXL17, CALM2, ARMC7, STRN4, PFDN4, SMAD7, SERPINA6, NKIRAS2, CBX4, IPO4, ARPC4, ZMAT3, PXMP2,
STX6, BEST1, QARS1, GPT2, MELK, UGDH, TCIRG1, RRP7A, RNF5, KLLN, CCNJ, UTP20, EXOC3L1, ANAPC1, HSF4, SUV39H2, CNTNAP5, SCYL1, ZNF687, NEDD4L, USP54, ARMH3, B4GALT2, FKBP1A, CCDC25,
MORN5, FAM53C, PPAT, THAP6, DLG5, TUBA4A, DNAH6, TAPBPL, TEX261, PLS3, DNAJC7, SETD2, SAP30, WDHD1, PITRM1, ZC3H6, PROKR1, KCNQ2, CFL1, KCTD2, SDHAF2, MTA1, RNF168, ISCA1, F8,
ITIH1, TRAP1, METAP1D, CPSF3, MMD, MAP3K8, TIMM23, SLC17A6, DTD1, TGFB1, HAUS4, ASAP1, TULP3, NKD1, ZBTB12, SLC51B, ARF3, EEFSEC, HERC6, NSG2, NECTIN2, POLE2, TANGO2, WEE1, TSNAXIP1,
EXOC4, WWC1, ARMCX3, POMK, LRRC14, GPR160, ZNF567, SCAI, ESAM, FKBP4, SMIM1, SHISA5, SH3YL1, VASP, DNAJA2, PRPF3, PARPBP, DRAP1, MRM1, MC5R, AKAP8L, HAAO, SNX10, RPAP2, UGT2A3,
HIRIP3, ZFYVE16, UBA52, LMCD1, SEC62, SAR1B, MYCBP2, DBP, DUSP16, ANKRD28, LSM8, MDH2, PALM, KANK2, C8orf33, RPRM, RTKN2, TSSK6, PTK6, HSPB7, NISCH, STAT1, FGA, ZC3H14, UBALD2,
REPIN1, TRGV1, CSTB, NUP155, NAE1, ANKRD36C, LRRC40, TSC22D2, MARS2, RNPC3, CES2, JAG1, CFAP90, B3GNT8, ODC1, PPT2, H3-3A, CUEDC1, ANXA2, MYL6, ADAM22, GABARAP, RHEX, SHH, CNPY2,
SF3B3, PPIL3, CCDC121, BAZ2B, NAPG, ZNF329, TMX2, INTS6, TBC1D16, HPF1, SLC24A1, STIP1, SMOX, CLIC3, ATF1, HCCS, TTC39C, THUMPD1, LRRC8E, NR2C2, TENT4A, USP14, SMC2, SYN1, XRCC5,
TAFA5, JUND, MEF2B, TMEM101, C1QL4, CC2D1A, FYN, ZDHHC4, CDK14, RAP2C, STX3, H1-2, C2orf92, RPL22, USP28, ATP13A2, MRO, CDK7, KBTBD8, ARHGAP22, TUFM, SLC66A3, RPL10A, PC, MTERF3,
DCLRE1B, CHCHD1, C11orf65, SNRPB2, PHF8, APOBEC3G, MATR3, CWC15, LMAN2, TPM1, PSME3IP1, TMEM86B, EIF2B4, FASTKD2, CAMLG, TBC1D10B, TAMM41, ZNF25, COA6, MKLN1, ASTL, FST, SULF2, GAPVD1, RFC2,
TRIQK, DRC2, TRIM23, FGFR4, TDG, PLG, ACVR1B, CADPS2, POLG2, LMNTD2, RPS23, TRIM27, EDF1, KCTD3, FBXW8, SLC25A22, TMEM144, ZNF331, DDX25, DAAM1, TRPC7, PEX12, NT5DC2, BFAR, ATP6V1H,
ZNF675, RNF128, NDUFAF3, ACACB, AGXT, RTF2, COG2, CTNNBIP1, DAB2, ABHD11, PNRC2, LSAMP, FBF1, HDAC5, SLC35F2, NFE2L1, LIME1, MRPS18C, CST9, SSU72, ANAPC16, PAIP1, NXN, F10, PSME4,
ZFPL1, RPS27, IFNAR1, PHTF2, MFAP1, SGPP1, RPS16, MIEN1, IGF1R, GNPDA2, PGGHG, BROX, YKT6, UBA2, NPHP1, SHBG, RNF111, NFKB1, SIDT2, KANSL1L, ZNF23, POLR1D, SGTA, BAX, LYZ,
PPP4R4, OPN3, ANKAR, USP36, EIF4A1, DKKL1, SLC39A13, OGA, TESC, CEMIP, RPL26, ZWILCH, IGHMBP2, RAB37, HPS5, AKAP19, SLC60A2, LRRCC1, UFSP1, EP400P1, EP300, NDUFB3, MIMS2, UBR2, NBAS,
CORO7, OCEL1, H1-4, TSKU, TTC9C, C17orf100, SGO2, MADCAM1, EIF3H, ABCF2, HEMK2, NDUFB2, MISFA, ANXA11, APOL2, ISOC1, MATN1, USP3, PRRT1, SUSD2, MVB12A, TBK1, HS3ST2, RNF114, ADAMTSL4,
EPHB1, RPL7, SEMA6A, NARS1, THG1L, SPCS1, STK32C, SPEF2, CRIPTO, CLN6, MBNL3, DISC1, TRAPPC2, CHD3, IQCH, GPT, ACSL1, EHBP1, TPRN, FTCD, CEP164, TOP1, ALKBH6, RAB11FIP5, PHF13,
GRB10, DNMT3A, EP400, OSBPL11, PSORS1C1, LY6G5C, CD63, EIF3G, FMNL3, RGL2, ETFA, ZC3H12D, MRPL38, HSPB1, STXBP5, TRIB3, PAAT, CFAP58, DHCR7, RMND5A, FSIP1, EPC2, MYL11, FCHSD2, TAFA2,
ARSL, LRIG3, GNA12, FAM3A, SLC23A1, CCNB1, BICRAL, PSMD2, PPOX, TCFL5, TRAPPC14, CDIPT, RNF34, RABGGTA, STAU1, GRK5, CYB5D1, TAB3, GCHFR, TAF5, PTBP3, SQOR, FAN1, ZBTB7B, AP3S2,
AVL9, MBTD1, PLK4, USP15, GSE1, FAM3B, HIGD1A, ATP6V0A2, CEACAM1, SRSF9, FOXA3, PIF1, DLL1, PPP1R15A, SLC35H1, CENPL, ECSIT, SNRPG, WDR73, GDA, ZNF540, FGFR1, RECQL, NUP153, MUS81,
CELSR1, POU2F2, NDUFC2, TGFBR3, ARHGEF11, CITED2, ADPRHL1, VPS4B, ZCCHC17, BOLA3, TANC1, TCP1, ZNF217, ILKAP, TAF1B, MRPL9, GNG4, TTLL4, TET1, ZNF558, GFI1B, TPGS1, PSME3, PFDN5, PIGG,
WDCP, MAOB, SGSH, OPA1, UGCG, RRP12, STX16-NPEPL1, CES5A, KCTD6, SLC27A2, CCDC107, ZNF345, TFIP11, MIPEP, PDPR, NME4, NAMPT, ZNF707, SRD5A3, ZNG1F, TBC1D20, EXOG, ZNF839, REXO1, TSC2,
NUP58, MAB21L3, BCKDHA, ZXDC, MXD4, REPS1, SS18L1, ZNF304, DUSP13B, CYP20A1, TTR, EFCAB13, DHX33, EFHD1, TPST1, GRB7, POLR2C, NOL10, SUPT7L, ACADM, ALG8, MAF, HYCC2, HIRA, ZNF77,
NKAP, ANKRD46, MRPL43, CCNE2, PIGW, AFG2B, MRNIP, UPF2, GSR, SLC9A5, SPRYD7, ZNRF3, CPN2, TMED6, HES6, RANBP10, C1QBP, UBASH3B, RPL17-C18orf32, TRIM67, ACTR2, C22orf39, CBLN3, HDHD3, SH3BGRL3,
TRAK2, RPL22L1, ALG11, ODAD4, KMT2E, FPR1, CDKN1B, TTLL9, RCAN3, DFFB, CIAO1, GET3, FBXO16, NETO2, PHGDH, VAX2, PAICS, CARINH, YTHDC2, SEMA3G, BACE1, MAF1, UTP3, DNAJC16, NOC2L,
MAN2A1, FAM219A, MSMP, MYBL2, CFAP74, SERPINI1, AAMDC, PHF14, KAT6A, PLA2G4C, ALKBH4, SLK, ELOVL6, DRC4, PRIM2, TWSG1, ZNF333, CRIPT, ANKLE2, PCSK4, RMI2, TIMM22, PEG10, MEX3C, AKAP3,
DNAH14, MRPL54, POFUT1, COMMD9, SCAF11, PRKCSH, KIF2A, SOX18, LMBR1, EBF4, CEP72, LEMD2, ZNF417, TFG, ZNF600, CCDC150, TMEM248, PER2, WDR41, DYNC2I1, SERBP1, SIRT2, METTL6, SPON2, PELI1,
COPS2, RBM18, RNF187, DRAM1, ZNF169, FIS1, POU4F1, RHBDL1, MPPE1, N4BP2L2, TM9SF4, SLC25A44, MAPK1, EMP2, PPP6R3, GSPT1, STEEP1, PYM1, SLC35D1, THAP11, PPM1F, APBB2, PPP1R8, RFC4, ATP13A4,
RPP40, MTHFD1, GLDC, ZNF721, RBBP5, ZNF862, CHMP1A, TAF3, TXNL4B, CDH24, C2CD4A, USP40, RND2, ZSWIM4, ZNF623, CHD6, CCDC93, NABP1, NAA38, SBNO1, UQCC2, GLIS2, METTL14, ATG3, PRR14,
CHRNA4, BCAP31, COX18, IL7, PCBP2, NAGA, NDC80, VARS1, CCNC, ZGPAT, NDRG3, STARD7, IQGAP1, EPHA1, ARHGAP17, PLCG1, MIF4GD, MRPL44, AHRR, C1orf122, MRPL51, SESN1, TUBGCP3, DERL1, RPL23,
ST6GALNAC2, POMGNT1, MRPS9, JOSD1, DHX8, INTS8, CHMP6, STAMBP, WARS1, PFAS, SAXO4, ROM1, GGA3, APOL3, GSTM2, FAH, CDC42, ANGEL1, DMXL1, NCAPG2, TBC1D22B, LAMTOR5, ERVK3-1, IDH3A, TOMM6,
METTL25B, PGF, MRPL20, MAFF, MIMS1, SNX9, TMTC3, HIC1, ZNF789, OIP5, RAB11FIP3, PPP6R1, SEC23A, ADO, ZNF703, MZT2B, RPL28, NDRG2, ZC3H12C, SPINT2, COL1A1, RPL36, SLC6A4, IL11RA, GNAQ,
RPS28, DPP9, CLTCL1, HIF1A, SUV39H1, DCAF4, PALB2, ZCCHC8, OSER1, C6orf89, NUFIP2, MTHFD1L, EXOSC4, CHAF1A, SLC25A42, CYB5B, PPIH, FIZ1, PHACTR4, MARS1, C9orf72, NPAS1, CFI, PSMD12, PSPC1,
DCUN1D5, ADAP2, LRRC4C, CYB5A, PDCL, SEMA4C, KMT5B, PER1, EXOC2, RMI1, TMEM179, POLR1F, NOP9, CNIH1, MAP3K10, NOTUM, LUC7L, GTPBP8, RPL31, MAEA, MFSD11, NDUFAF6, ZNF57, CEP20, H4C1,
SLC13A5, NAGPA, NUP93, ADD3, KIAA0513, PSD3, CWC22, NUMA1, NFYB, ATP5MC2, CDC73, PRPF38A, DMKN, FBXL3, SARAF, RNMT, COX7A2L, BTBD10, NDUFAF5, IFRD2, ZBTB49, MACIR, SCRIB, ZNF20, MRPL14,
SSBP4, BCAP29, FBLL1, MOGAT1, MAP1LC3B, SUPT16H, VSIG10, ZBTB38, AQP3, CHST10, MAZ, EXOC1, EPHB4, TFAM, BRF1, SFRP4, LHFPL5, REXO2, CDIP1, COL19A1, ZNF778, MGST3, VPS36, PPP3R1, RPL26L1,
IL1RN, FRY, RNF10, CHRD, APOA2, KCNH1, TAF1C, AHSA1, ZNF697, CDON, NR0B2, SERTAD1, UBL3, SNUPN, ACOX2, RAP2B, ZNF19, YWHAB, ZRANB3, TEAD2, TADA1, ZNF251, RSPH1, C9, NDUFAF7,
EDEM3, TRIM32, PPP1CC, ABHD5, BAK1, EPS8L3, SPTLC2, BDNF, DIAPH3, FRK, LRWD1, ENTPD8, NEMP2, BRF2, SCO1, C1orf53, GAREM1, GSTCD, C12orf60, AIP, ABHD14B, DUS3L, PCDHB13, FZD6, NCOA6,
RNASEH2A, RGN, CBX2, DTWD1, CNOT11, DLC1, POFUT2, SH2B1, UBL7, LRMDA, VPS13A, MYOM1, LIG4, DDX55, HEATR1, RHBDF2, WDR27, CRYM, SH3KBP1, AKT1, TOR2A, ADCY7, SOS1, NAB1, SLC27A5,
AEBP2, NOS3, PPP5D1P, SLC4A2, SPATA33, WIZ, SLC35F5, C2, RIOK2, THADA, SIKE1, LYSMD3, PIGT, PRODH2, ATRN, SRP68, ZNF101, RNF14, RNF103, DPAGT1, ABCA4, ATP1B3, MIS18BP1, SUB1, BORCS5,
NAT1, LRRC2, RNASE11, NEMF, PITHD1, VWC2L, NUB1, INO80E, MAP3K6, STK26, ASCC3, KIAA1143, ZNF354A, MCUR1, ADCY10, ATL2, SMUG1, FBXO48, TUBB3, MRTO4, ZNF225, ANAPC5, FBXO15, EPS8L2, ATG16L1,
C16orf46, LSS, ADAM15, POLD2, PIK3R3, SLF1, ARGLU1, SDF4, PCGF2, HS2ST1, FAHD1, CCT6A, ST3GAL6, DIP2B, MAK16, STAT3, SOWAHC, KNSTRN, TGIF1, CCAR2, DDB2, TZMP1, ZNF607, VPS13B, RCN1,
ZNF791, CAGE1, OXR1, JMJD6, JMJD4, POLR2H, SLC66A1, DPY19L4, CARS1, FAM169A, ARSG, RBM10, MBD1, HECTD1, BCL2L11, HPD, SPNS1, SYP, DHDH, IDH3B, SNX30, ABL1, PIGH, NGEF, DECR2,
TMEM135, SERGEF, COG1, FANCA, PPARG, REXO4, MYO19, FSD1, EPHX2, PUM1, NRDC, ABHD16A, ERLEC1, SLC4A1AP, GPS2, FZR1, EEPD1, RFC5, PKIG, PWP2, ARFRP1, ATP5F1D, PLEC, BHLHE40, BRD2,
SEPTIN9, TSPAN3, TRPC1, GBA1, STAT5B, DOK6, PFDN2, FAM133B, TRIM38, ATF2, TMSB10, RTCA, DELE1, ECHDC1, PXK, CAPN12, SLC7A6OS, PLEKHG2, MUTYH, TTBK2, UBE2E1, KMT2D, HSP90AA1, NHERF2, CLN8,
DAND5, BRME1, EXT1, FGD4, UBA3, DDIT4, TMBIM1, ZCCHC24, NAA60, VAMP3, TPP1, MYADM, P4HB, TACO1, LSM1, ZNF691, PPIL4, BBS12, PIWIL2, MAP2K4, CREB3L2, BRWD1, ZNF746, THAP7, WAC,
SMIM13, CNPY3, FAM167A, SORT1, AP4E1, FKBP1B, TST, TRUB2, CLSPN, FZD4, FAM217B, APBA3, TMEM263, GTF2H1, PGBD2, FAM86B2, TTLL12, SDK2, ZNF571, IKZF5, PIERCE1, HAX1, SERPINA11, ORC2, PRPF4,
RNF6, CCT7, UBFD1, POLR2B, CIAO2B, ABCC10, ZNF248, HRH3, DCAF17, VEZF1, ERI2, GLUD1, MAFK, RNF146, PRPF18, IQGAP2, FRMD3, ZNFX1, EML3, ZBTB22, MACROH2A1, TBC1D12, ZNF397, SVBP, HSD17B6,
TSEN2, PODXL2, SPDYC, PAPSS1, ZSWIM6, MSI2, DENND4A, CPSF4L, PROS1, CAB39, PHF3, BLOC1S2, FDX1, SDAD1, ZNF341, ANKRD50, SMAD3, EEF1AKMT3, TTC32, STX10, NEU4, PATJ, SLC5A9, PABPN1, ZNF445,
AMOTL2, ACAT1, ART4, ELOVL1, MRPL47, XPO6, UBTF, BET1L, FASN, ZNF529, PPP1R3B, YY1AP1, MAD2L2, BIVM, CTNNB1, ZNF281, OAT, THAP4, TPRG1L, GRIN3B, GDF5, BPHL, ZDHHC8, GJC2, POLR2J,
USP34, SEMA3B, SAV1, TMEM220, COQ10A, TBCC, SERPINA10, MAP2K1, SYNJ2BP-COX16, DHRS13, API5, RCC1, ARAP1, ALG10B, JUP, RPL14, VTI1A, ERN1, MPHOSPH10, SUPT5H, CTDNEP1, NFU1, C1QTNF1, RSRC2, PRPH,
GRPEL1, TYW3, MAPK3, FAM107B, ROBO3, MDN1, EPB41L4B, ABHD17A, ANKRD16, WIPI1, RWDD4, SDHAF3, COMMD7, NNT, NCSTN, ST3GAL3, RAB4B, GPATCH11, RPE, ADGRA3, CALD1, TADA3, TIMM50, TEFM, CEP41,
PLEKHB2, GALE, NUP133, ZNF491, SORBS3, FLOT1, MINDY2, C1orf74, E2F5, SPA17, RASSF1, CACFD1, CRYBG1, G6PC1, FHIP2A, RLF, METTL22, SP3, PLCH1, ILK, AKR1D1, COMMD6, ZKSCAN8, LRATD1, ASL,
PHF11, QTGAL, FOXQ1, IKZF3, CIP2A, POMT1, SLC25A12, ZBTB42, ANKRD13C-DT, CLCN3, IGLV6-57, STX5, PPP3CC, SLBP, CALML4, CDHR2, CDK17, GON4L, RCOR2, SORBS1, SMARCA1, NSUN4, POMP, FKBP15, SERPINF1,
ACAD8, APTX, PDCD6, TIMM29, PRKAA2, FLT3LG, KCNH6, ZSWIM7, ESYT3, IBA57, NSUN5, PRDM4, SHCBP1, PATL2, GDPD5, ADAM29, PROSER3, TMEM106C, HIBCH, MAPK8, RALGDS, STMN1, LYPD3, IGFL4, DBR1,
MTRFR, PHACTR2, WSB2, SKP1, SPATA2, PON2, DDC, IKZF2, CLNS1A, GNG10, APOC4, RPS17, DNAJC5, TRAPPC10, ARK2N, ATMIN, TIPARP, HMGN4, ZNF266, FRG1, DSP, PKD1, DMGDH, PRTG, PRMT7,
SERPINE2, GLCCI1, DIAPH1, STX18, ANKDD1B, MCMBP, MRPL30, SLC9B1, EXOC7, RHOG, ACBD4, UBE2S, EIF4E2, CYP3A43, ECE2, SMU1, ATG4A, ORMDL3, SPAST, INO80B, SUMO1, ABCC12, TIGD2, POLD3, ZNF440
